Pyroptosis R-HSA-5620971
Homo sapiens, Enrichr library Reactome 2022

Set type: genes taking part in a curated pathway
Resource: https://reactome.org/download-data

Genes (26):
CHMP4C, BAX, CHMP4B, GSDMD, CHMP2B, IL1B, CHMP7, IL1A, TP63, CASP1, RNF103-CHMP3, CASP4, GSDME, IRF2, IRF1, TP53, CASP5, CHMP6, CYCS, GZMB, CHMP2A, ELANE, IL18, CASP3, HMGB1,
BAK1
